Organism: Homo sapiens
Source: MSigDB 2026.2.Hs, GO biological process

Members (66):
- ADCYAP1 (adenylate cyclase activating polypeptide 1)
- ADIPOQ (adiponectin, C1Q and collagen domain containing)
- AKAP12 (A-kinase anchoring protein 12)
- AKAP6 (A-kinase anchoring protein 6)
- APP (amyloid beta precursor protein)
- ATF1 (activating transcription factor 1)
- CALCR (calcitonin receptor)
- CREB1 (cAMP responsive element binding protein 1)
- CREBBP (CREB binding lysine acetyltransferase)
- CREM (cAMP responsive element modulator)
- EDN1 (endothelin 1)
- EDNRA (endothelin receptor type A)
- EZR (ezrin)
- GHRH (growth hormone releasing hormone)
- GHRHR (growth hormone releasing hormone receptor)
- IAPP (islet amyloid polypeptide)
- LPAR1 (lysophosphatidic acid receptor 1)
- LRRK2 (leucine rich repeat kinase 2)
- MC1R (melanocortin 1 receptor)
- MIF (macrophage migration inhibitory factor)
- MROH2B (maestro heat like repeat family member 2B)
- MYOM1 (myomesin 1)
- NPS (neuropeptide S)
- NPSR1 (neuropeptide S receptor 1)
- NRXN1 (neurexin 1)
- PDE10A (phosphodiesterase 10A)
- PDE11A (phosphodiesterase 11A)
- PDE1A (phosphodiesterase 1A)
- PDE1B (phosphodiesterase 1B)
- PDE1C (phosphodiesterase 1C)
- PDE2A (phosphodiesterase 2A)
- PDE3A (phosphodiesterase 3A)
- PDE3B (phosphodiesterase 3B)
- PDE4A (phosphodiesterase 4A)
- PDE4B (phosphodiesterase 4B)
- PDE4C (phosphodiesterase 4C)
- PDE4D (phosphodiesterase 4D)
- PDE5A (phosphodiesterase 5A)
- PDE6A (phosphodiesterase 6A)
- PDE6B (phosphodiesterase 6B)
- PDE6C (phosphodiesterase 6C)
- PDE7A (phosphodiesterase 7A)
- PDE7B (phosphodiesterase 7B)
- PDE8A (phosphodiesterase 8A)
- PDE8B (phosphodiesterase 8B)
- PDE9A (phosphodiesterase 9A)
- PJA1 (praja ring finger ubiquitin ligase 1)
- PJA2 (praja ring finger ubiquitin ligase 2)
- PKIA (cAMP-dependent protein kinase inhibitor alpha)
- PRKACA (protein kinase cAMP-activated catalytic subunit alpha)
- PRKAR1A (protein kinase cAMP-dependent type I regulatory subunit alpha)
- PRKAR1B (protein kinase cAMP-dependent type I regulatory subunit beta)
- PRKAR2A (protein kinase cAMP-dependent type II regulatory subunit alpha)
- PRKAR2B (protein kinase cAMP-dependent type II regulatory subunit beta)
- RAB13 (RAB13, member RAS oncogene family)
- RAMP3 (receptor activity modifying protein 3)
- RBM12 (RNA binding motif protein 12)
- SCN11A (sodium voltage-gated channel alpha subunit 11)
- SCT (secretin)
- SFN (stratifin)
- SRCAP (Snf2 related CREBBP activator protein)
- STK25 (serine/threonine kinase 25)
- TCP11 (t-complex 11)
- TTN (titin)
- UCN (urocortin)
- VIP (vasoactive intestinal peptide)

Gene list: GOBP_CAMP_PKA_SIGNAL_TRANSDUCTION
cAMP/PKA signal transduction
Exact source: GO:0141156
